# MINA

Organism: Homo sapiens
Source: miEAA, NPInter mature

microRNAs (7):
- hsa-miR-4301
- hsa-miR-4325
- hsa-miR-340-3p
- hsa-miR-519e-3p
- hsa-miR-515-3p
- hsa-miR-3145-3p
- hsa-miR-532-3p
